Organism: Gallus gallus
Source: Gene Ontology annotations
Aspect: biological process
Evidence codes: IBA biological aspect of ancestor; IEA electronic annotation; IMP mutant phenotype; ISS sequence or structural similarity

Genes annotated directly (4):
- CDH1 (cadherin 1): involved in, IBA; IEA
- CDH2 (cadherin 2): involved in, IMP (occurs in myoblast) PMID:9548728; ISS; IBA; IEA
- CDH5 (cadherin 5): involved in, IBA; IEA
- PLEKHA7 (pleckstrin homology domain containing A7): involved in, IBA; IEA

Genes annotated directly: involved in, IEA (5):
CDHR2, CTNNB1, CTNND1, FER, MMP24

Genes annotated directly: involved in, IBA (23):
- AFDN (afadin, adherens junction formation factor)
- CDH10 (cadherin 10)
- CDH11 (cadherin 11)
- CDH12 (cadherin 12)
- CDH13 (cadherin 13)
- CDH15 (cadherin 15)
- CDH17 (cadherin 17)
- CDH19 (cadherin 19)
- CDH20 (cadherin 20, type 2)
- CDH22 (cadherin 22)
- CDH3 (cadherin 3)
- CDH4 (cadherin 4)
- CDH6 (cadherin 6)
- CDH7 (cadherin 7)
- CDH8 (cadherin 8)
- CDH9 (cadherin 9)
- CDHR1 (cadherin related family member 1)
- CDHR5 (cadherin related family member 5)
- CELSR2 (cadherin EGF LAG seven-pass G-type receptor 2)
- FAT2 (FAT atypical cadherin 2)
- FAT3 (FAT atypical cadherin 3)
- LOC414835 (cHz-cadherin)
- LOC421195 (protocadherin Fat 4-like)

GO term: cell-cell adhesion mediated by cadherin
The attachment of one cell to another cell via a cadherin, transmembrane proteins having repeating extracellular calcium ion binding domains.
Identifier: GO:0044331
Parent terms: is a cell-cell adhesion
